viral release from host cell
Homo sapiens, Gene Ontology annotations

The dissemination of mature viral particles from a host cell, e.g. by cell lysis or the budding of virus particles from the cell membrane.

Identifier: GO:0019076
Synonyms: release of virus from host; viral exit; viral release; viral shedding; virus exit from host cell
Parent terms: is a viral process; is a exit from host cell; part of viral life cycle
Child terms with annotated genes: non-lytic viral release (15)
Aspect: biological process
Evidence codes: IDA direct assay; IEA electronic annotation; IGI genetic interaction; IMP mutant phenotype; TAS traceable author statement

Genes annotated directly (15):
- PPIA (peptidylprolyl isomerase A): involved in, TAS PMID:21711559
- VPS37B (VPS37B subunit of ESCRT-I): involved in, IMP in interaction with taxon 11676 PMID:15218037
- VAPA (VAMP associated protein A): involved in, IDA (has input UniProtKB:Q99IB8) PMID:19515777; IEA
- RAB7A (RAB7A, member RAS oncogene family): involved in, IMP PMID:22072966
- VAPB (VAMP associated protein B and C): involved in, IDA PMID:19515777; IEA
- PC (pyruvate carboxylase): involved in, IMP (has input UniProtKB:Q03463-PRO_0000278740) PMID:23861867
- VPS4A (vacuolar protein sorting 4 homolog A): involved in, IMP in interaction with taxon 11676 PMID:11595185; IMP in interaction with taxon 11786 PMID:11595185
- CHMP3 (charged multivesicular body protein 3): involved in, IGI with CHMP2A in interaction with taxon 11676 PMID:23051622; IGI with CHMP2B in interaction with taxon 11676 PMID:23051622; IMP in interaction with taxon 11676 PMID:23051622
- PPID (peptidylprolyl isomerase D): involved in, TAS PMID:21711559
- TSG101 (tumor susceptibility 101): involved in, IMP in interaction with taxon 11676 PMID:11595185; IMP in interaction with taxon 11676 PMID:15218037
- CHMP2A (charged multivesicular body protein 2A): involved in, IGI with CHMP2B in interaction with taxon 11676 PMID:23051622; IGI with CHMP3 in interaction with taxon 11676 PMID:23051622; IMP in interaction with taxon 11676 PMID:23051622
- ZNF502 (zinc finger protein 502): involved in, IMP PMID:25556234
- CAV2 (caveolin 2): involved in, IMP PMID:25556234
- DDB1 (damage specific DNA binding protein 1): involved in, IMP (has input UniProtKB:Q99IB8) PMID:23137809
- CHMP2B (charged multivesicular body protein 2B): involved in, IGI with CHMP2A in interaction with taxon 11676 PMID:23051622; IGI with CHMP3 in interaction with taxon 11676 PMID:23051622; IMP in interaction with taxon 11676 PMID:23051622

Further genes annotated to more specific terms (11):
- ARL8B (ARF like GTPase 8B)
- CHMP1A (charged multivesicular body protein 1A)
- CHMP1B (charged multivesicular body protein 1B)
- CHMP4A (charged multivesicular body protein 4A)
- CHMP4B (charged multivesicular body protein 4B)
- CHMP4BP1 (charged multivesicular body protein 4B pseudogene 1)
- CHMP4C (charged multivesicular body protein 4C)
- CHMP5 (charged multivesicular body protein 5)
- CHMP6 (charged multivesicular body protein 6)
- CHMP7 (charged multivesicular body protein 7)
- VPS4B (vacuolar protein sorting 4 homolog B)
